Organism: Bos taurus
Source: Gene Ontology annotations
Aspect: biological process
Evidence codes: IEA electronic annotation

Genes annotated directly (1):
- RAB1A (RAB1A, member RAS oncogene family): involved in, IEA

Further genes annotated to more specific terms (6):
- RECK (reversion inducing cysteine rich protein with kazal motifs)
- CHP1 (calcineurin like EF-hand protein 1)
- IGF1 (insulin like growth factor 1)
- PXYLP1 (2-phosphoxylose phosphatase 1)
- CTNNB1 (catenin beta 1)
- ABCA2 (ATP binding cassette subfamily A member 2)

GO term: positive regulation of glycoprotein metabolic process
Any process that activates or increases the frequency, rate or extent of glycoprotein metabolic process.
Identifier: GO:1903020
Synonyms: positive regulation of glycoprotein metabolism; up regulation of glycoprotein metabolic process; up regulation of glycoprotein metabolism; up-regulation of glycoprotein metabolic process; up-regulation of glycoprotein metabolism; upregulation of glycoprotein metabolic process
Parent terms: is a positive regulation of protein metabolic process; is a regulation of glycoprotein metabolic process
Regulates: positively regulates glycoprotein metabolic process
Child terms with annotated genes: positive regulation of glycoprotein biosynthetic process (6)
